Organism: Homo sapiens
Source: Harmonizome dataset NURSA Protein Complexes
Set type: protein complex
Association: protein-protein complex associations by identification of protein in complex recovered using IP-MS
Measurement: protein complex by immuno-precipitation followed by mass spectrometry

Genes (66):
- NUMA1 (nuclear mitotic apparatus protein 1)
- KIF23 (kinesin family member 23)
- DSP (desmoplakin)
- TBCK (TBC1 domain containing kinase)
- RUVBL1 (RuvB like AAA ATPase 1)
- PARP1 (poly(ADP-ribose) polymerase 1)
- TCP1 (t-complex 1)
- MATR3 (matrin 3)
- TUBB6 (tubulin beta 6 class V)
- DDX39A (DExD-box helicase 39A)
- TTN (titin)
- EPRS1 (glutamyl-prolyl-tRNA synthetase 1)
- UBN2 (ubinuclein 2)
- DDX5 (DEAD-box helicase 5)
- HNRNPK (heterogeneous nuclear ribonucleoprotein K)
- GTF2I (general transcription factor IIi)
- FNBP4 (formin binding protein 4)
- TUBA1C (tubulin alpha 1c)
- TUBB (tubulin beta class I)
- SHCBP1 (SHC binding and spindle associated 1)
- TUBB2A (tubulin beta 2A class IIa)
- HSPA6 (heat shock protein family A (Hsp70) member 6)
- ACTL6A (actin like 6A)
- HSPA5 (heat shock protein family A (Hsp70) member 5)
- PCBP1 (poly(rC) binding protein 1)
- RPRD2 (regulation of nuclear pre-mRNA domain containing 2)
- KPNB1 (karyopherin subunit beta 1)
- RANGAP1 (Ran GTPase activating protein 1)
- UBN1 (ubinuclein 1)
- LMNA (lamin A/C)
- CTPS1 (CTP synthase 1)
- HSPA1B (heat shock protein family A (Hsp70) member 1B)
- CABIN1 (calcineurin binding protein 1)
- RCN1 (reticulocalbin 1)
- ACTG1 (actin gamma 1)
- TOP2A (DNA topoisomerase II alpha)
- TRIP13 (thyroid hormone receptor interactor 13)
- GNAS (GNAS complex locus)
- NDUFV1 (NADH:ubiquinone oxidoreductase core subunit V1)
- HSP90AB1 (heat shock protein 90 alpha family class B member 1)
- MTA2 (metastasis associated 1 family member 2)
- TEX13A (testis expressed 13A)
- INPPL1 (inositol polyphosphate phosphatase like 1)
- GTF2IRD1 (GTF2I repeat domain containing 1)
- HSPA8 (heat shock protein family A (Hsp70) member 8)
- TUBA3E (tubulin alpha 3e)
- PCBP2 (poly(rC) binding protein 2)
- FLNA (filamin A)
- HIRA (histone cell cycle regulator)
- DDX17 (DEAD-box helicase 17)
- WDR47 (WD repeat domain 47)
- LDHA (lactate dehydrogenase A)
- RALGAPB (Ral GTPase activating protein non-catalytic subunit beta)
- RACGAP1 (Rac GTPase activating protein 1)
- TLL1 (tolloid like 1)
- EEF1A2 (eukaryotic translation elongation factor 1 alpha 2)
- ZNF24 (zinc finger protein 24)
- GCN1 (GCN1 activator of EIF2AK4)
- TUBB4B (tubulin beta 4B class IVb)
- HSPB1 (heat shock protein family B (small) member 1)
- SAR1A (secretion associated Ras related GTPase 1A)
- HSP90AA1 (heat shock protein 90 alpha family class A member 1)
- EIF4A3 (eukaryotic translation initiation factor 4A3)
- HSPA2 (heat shock protein family A (Hsp70) member 2)
- CCT3 (chaperonin containing TCP1 subunit 3)
- RUVBL2 (RuvB like AAA ATPase 2)

Gene list: BL1802 (MTA1)
